Organism: Homo sapiens
Source: Harmonizome dataset CCLE Cell Line Gene CNV Profiles
Set type: cell line
Association: gene-cell line associations by copy number variation of gene across cell lines
Measurement: copy number variation by microarray

High copy number (103):
- DUX4L4 (double homeobox 4 like 4 (pseudogene))
- OTUB1 (OTU deubiquitinase, ubiquitin aldehyde binding 1)
- MACROD2 (mono-ADP ribosylhydrolase 2)
- EYS (EGF-like photoreceptor maintenance factor)
- NEFH (neurofilament heavy chain)
- KRTAP5-5 (keratin associated protein 5-5)
- MIR4751 (microRNA 4751)
- ATF5 (activating transcription factor 5)
- FAM131C (family with sequence similarity 131 member C)
- CLCNKB (chloride voltage-gated channel Kb)
- HSPB7 (heat shock protein family B (small) member 7)
- CLCNKA (chloride voltage-gated channel Ka)
- MED26 (mediator complex subunit 26)
- MIR4750 (microRNA 4750)
- TBC1D17 (TBC1 domain family member 17)
- AKT1S1 (AKT1 substrate 1)
- NUP62 (nucleoporin 62)
- IL4I1 (interleukin 4 induced 1)
- NFATC1 (nuclear factor of activated T cells 1)
- MIR548AI (microRNA 548ai)
- TRIO (trio Rho guanine nucleotide exchange factor)
- RERE (arginine-glutamic acid dipeptide repeats)
- FYB1 (FYN binding protein 1)
- KIR3DL3 (killer cell immunoglobulin like receptor, three Ig domains and long cytoplasmic tail 3)
- RRN3P3 (RRN3 pseudogene 3)
- FUT3 (fucosyltransferase 3 (Lewis blood group))
- FUT5 (fucosyltransferase 5)
- NPIPB5 (nuclear pore complex interacting protein family member B5)
- SMG1P1 (SMG1 pseudogene 1)
- OTOAP1 (OTOA pseudogene 1)
- KIR2DL3 (killer cell immunoglobulin like receptor, two Ig domains and long cytoplasmic tail 3)
- LOC100132352
- SLC25A17 (solute carrier family 25 member 17)
- MOB2 (MOB kinase activator 2)
- VN1R1 (vomeronasal 1 receptor 1)
- ZNF749 (zinc finger protein 749)
- ZNF17 (zinc finger protein 17)
- ZNF547 (zinc finger protein 547)
- TRAPPC2B (trafficking protein particle complex subunit 2B)
- ZNF543 (zinc finger protein 543)
- ZNF548 (zinc finger protein 548)
- ZNF304 (zinc finger protein 304)
- ZNF460 (zinc finger protein 460)
- ZNF417 (zinc finger protein 417)
- ZNF586 (zinc finger protein 586)
- ZNF416 (zinc finger protein 416)
- ZIK1 (zinc finger protein interacting with K protein 1)
- ZNF530 (zinc finger protein 530)
- ZNF134 (zinc finger protein 134)
- ZNF773 (zinc finger protein 773)
- ZNF550 (zinc finger protein 550)
- ZNF154 (zinc finger protein 154)
- ZNF551 (zinc finger protein 551)
- ZNF671 (zinc finger protein 671)
- ZNF776 (zinc finger protein 776)
- ZNF419 (zinc finger protein 419)
- ZNF772 (zinc finger protein 772)
- ZNF805 (zinc finger protein 805)
- AURKC (aurora kinase C)
- FKBP1AP1 (FKBP prolyl isomerase 1A pseudogene 1)
- ZNF587 (zinc finger protein 587)
- ZNF587B (zinc finger protein 587B)
- ZNF814 (zinc finger protein 814)
- ZNF211 (zinc finger protein 211)
- ZSCAN4 (zinc finger and SCAN domain containing 4)
- NLRP9 (NLR family pyrin domain containing 9)
- ZNF552 (zinc finger protein 552)
- ZSCAN1 (zinc finger and SCAN domain containing 1)
- ZIM3 (zinc finger imprinted 3)
- DUXA (double homeobox A)
- ZNF544 (zinc finger protein 544)
- ZNF135 (zinc finger protein 135)
- ZNF8 (zinc finger protein 8)
- ZNF264 (zinc finger protein 264)
- LOC100128398
- ZNF418 (zinc finger protein 418)
- USP29 (ubiquitin specific peptidase 29)
- ZNF549 (zinc finger protein 549)
- ZNF329 (zinc finger protein 329)
- ZSCAN22 (zinc finger and SCAN domain containing 22)
- ZNF274 (zinc finger protein 274)
- MIR4754 (microRNA 4754)
- ZNF256 (zinc finger protein 256)
- C19orf18 (chromosome 19 open reading frame 18)
- ZNF497 (zinc finger protein 497)
- A1BG-AS1 (A1BG antisense RNA 1)
- A1BG (alpha-1-B glycoprotein)
- ZNF606 (zinc finger protein 606)
- ZNF837 (zinc finger protein 837)
- CCR7 (C-C motif chemokine receptor 7)
- ZSCAN18 (zinc finger and SCAN domain containing 18)
- CCL4 (C-C motif chemokine ligand 4)
- CROCCP3 (CROCC pseudogene 3)
- CROCCP2 (CROCC pseudogene 2)
- KLK3 (kallikrein related peptidase 3)
- KLKP1 (kallikrein pseudogene 1)
- KLK2 (kallikrein related peptidase 2)
- CHST11 (carbohydrate sulfotransferase 11)
- PRDM16-DT (PRDM16 divergent transcript)
- ACTRT2 (actin related protein T2)
- MIR4251 (microRNA 4251)
- NBPF1 (NBPF member 1)
- KLK15 (kallikrein related peptidase 15)

Low copy number (261):
NPSR1-AS1, TBC1D14, C7, WDR25, WARS1, RFLNB, MSL1, CASC3, EFCAB6-AS1, LEF1, LDLRAD3, WDR44, STAU1, PVT1, LTBP1, ARHGAP22, GLI3, LYPD6B, CSRNP3, MIR3973, FJX1, FBXO31, EFCAB6, PKIB, OR13C5,
OR13C2, MIR1343, ELF5, CAT, TRIM44, NAT10, CAPRIN1, KRTAP2-1, LMO2, CD44, FOCAD, OCRL, TRAF6, RAG2, RAG1, APIP, PAMR1, JAK2, EHF, ANKMY1, PDHX, SLC1A2, IFTAP, COMMD9, ABTB2,
LRRTM3, INTS13, ERGIC2, FAR2, FGFR1OP2, GOLT1B, ETFRF1, BHLHE41, SSPN, RASSF8-AS1, MIR4302, MANSC4, MRPS35, REP15, TM7SF3, MED21, C12orf71, SPX, LDHB, RECQL, IRAG2, LINC02909, ETNK1, C2CD5, BMAL2,
CACNA1C-IT3, CACNA1C-AS4, DCP1B, OVCH1, LINC00940, FAM90A1, CMAS, PYROXD1, DNAI7, LOC100507424, RHNO1, CACNA1C-AS1, TULP3, FKBP4, LOC283440, ITFG2, NRIP2, LINC00477, RASSF8, FAM86FP, IAPP, ZNF705A, FAM66C, KCNJ8, KLHL42,
STK38L, FOXM1, PRR5L, PTHLH, SPSB2, IFFO1, GAPDH, ATN1, C12orf57, MRPL51, SCARNA10, NCAPD2, VAMP1, MIR200C, CD27-AS1, TAPBPL, MIR141, CD27, PTPN6, RPL13P5, DSTNP2, SCARNA12, PHB2, ENO2, EMG1,
SLCO1A2, MIR920, MIR3649, LRTM2, FBXL14, ABCC9, SLC25A21, ING4, ACRBP, TPI1, SCARNA11, NOP2, CHD4, LPAR5, NANOG, NANOGNB, PLEKHG6, TNFRSF1A, CLSTN3, CD163, C1RL, RBP5, C1R, C1RL-AS1, C1S,
SCNN1A, LPCAT3, APOBEC1, DPPA3, GDF3, LRRC23, PTMS, LAG3, PIANP, MLF2, C3AR1, FOXJ2, POU5F1P3, CLEC4A, NECAP1, ADIPOR2, LINC00942, CCDC91, PEX5, ACSM4, CD4, GYS2, CLEC4C, ZNF384, P3H3,
GNB3, GPR162, RAD52, ACTR3BP5, CD163L1, USP5, CDCA3, SLCO1C1, CD9, LTBR, COPS7A, ITPR2, LINC00999, KCNA5, PPFIBP1, KCNA1, TIGAR, TARP, PRMT8, PARP11, SEPTIN7P9, GOLGA8B, KDM5A, TMTC1, LOC441666,
SLC2A3, SLCO1B7, LINC00937, FGF23, GALNT8, RAD51AP1, FERRY3, NDUFA9, KCNA6, DYRK4, FGF6, ARHGEF7, LINC00842, ZNF33B, BMS1, RERGL, LINC00317, GRIK1, KRAS, CCDC77, SLC6A13, ERP27, MIR3974, CAPZA3, PLCZ1,
AKAP3, MIR4294, RPL13AP5, LRRC18, SLCO1B3, MIR5100, HSD17B7P2, LINC00839, ZNF37BP, SKP1P2, HLA-H, SMCO3, WBP11, H2AJ, H4C16, DERA, CLEC1A, CLEC7A, TMEM273, FAM170B, KLRC4, VSTM4, NTF3, KLRC3, LINC00308,
ARHGDIB, CLEC2D, ART4, ZNF239, ZNF485, ZNF32-AS3, ZNF32, ZNF32-AS1, ZNF32-AS2, ZNF487, CLEC6A

Gene list: P12ICHIKAWA
Human T cell leukemia; established from the peripheral blood of a 7-year-old boy with acute lymphoblastic leukemia (ALL). (BRENDA Tissue and Enzyme Source Ontology, BTO_0002839)
